# urea metabolic process (GO:0019627)

Organism: Homo sapiens
Source: miEAA, GO Annotations indirect mature

microRNAs (3):
hsa-miR-143-3p, hsa-miR-128-3p, hsa-miR-130b-3p
